Organism: Homo sapiens
Source: miEAA, miRTarBase mature

microRNAs (4):
hsa-miR-3606-5p hsa-miR-6801-5p hsa-miR-7-5p hsa-miR-1252-5p

microRNA set: SPTSSB
